# positive regulation of triglyceride transport (GO:1905885)

Organism: Mus musculus
Source: miEAA, GO Annotations indirect mature

microRNAs (11):
- mmu-miR-1928
- mmu-miR-221-3p
- mmu-miR-222-3p
- mmu-miR-3058-5p
- mmu-miR-3065-5p
- mmu-miR-3081-3p
- mmu-miR-3473d
- mmu-miR-541-5p
- mmu-miR-582-3p
- mmu-miR-674-5p
- mmu-miR-697
